Structure: kidney (part 1 of 2)
Species: Danio rerio
Database: Alliance of Genome Resources curated wild-type expression
Description: Cavitated compound organ located in the pleuroperitoneal cavity where hematopoiesis and filtering of blood occur.
Identifier: ZFA:0000529
Synonyms: mesonephros
Parent terms: is a cavitated compound organ; part of renal system; part of immune system; part of pleuroperitoneal region
Child terms with annotated genes: head kidney (149); posterior kidney (11); nephron (36); renal duct (27); nephron progenitor (5); kidney cell (7)
Aspect: zebrafish anatomy

Genes expressed here (1092):
- abcb10: (Adult, RT-PCR) PMID:38040044
- abcc1: (Adult, RT-PCR) PMID:20842442
- abcc4: (Adult, RT-PCR) PMID:25478949
- abcc5: (Adult, RT-PCR) PMID:20869459
- abcg2a: (Adult, RNA in situ) PMID:17932252
- abcg2c: (Adult, RT-PCR) PMID:17932252
- abch1: (Adult, RT-PCR) PMID:19926124
- ace: (Adult, RT-PCR) PMID:38891786; (Adult, RT-PCR) PMID:34880395
- ace2: (Adult, RT-PCR) PMID:34880395
- acmsd: (Adult, RT-PCR) PMID:40346140
- acox1: (Adult, RT-PCR) PMID:17090698
- acsl1a: (Adult, RT-PCR) PMID:24330521
- acsl1b: (Adult, RT-PCR) PMID:24330521
- acsl2: (Adult, RT-PCR) PMID:24330521
- acsl3a: (Adult, RT-PCR) PMID:24330521
- acsl3b: (Adult, RT-PCR) PMID:24330521
- acsl4a: (Adult, RT-PCR) PMID:24330521
- acsl4b: (Adult, RT-PCR) PMID:24330521
- acsl5: (Adult, RT-PCR) PMID:24330521
- acsl6: (Adult, RT-PCR) PMID:24330521
- actb1: (Adult, RT-PCR) PMID:17950365; (Adult, RT-PCR) PMID:16996591
- actb2: (Adult, RT-PCR) PMID:28514663
- actn4: (Larval:Day 5, RNA in situ) PMID:22253474
- ada: (Adult, RT-PCR) PMID:17950365
- ada2a: (Adult, RT-PCR) PMID:17950365
- ada2b: (Adult, RT-PCR) PMID:17950365
- adamts10: (Adult, RT-PCR) PMID:25879701
- adamts12: (Adult, RT-PCR) PMID:25879701
- adamts14: (Adult, RT-PCR) PMID:25879701
- adamts15a: (Adult, RT-PCR) PMID:25879701
- adamts16: (Adult, RT-PCR) PMID:25879701
- adamts17: (Adult, RT-PCR) PMID:25879701
- adamts18 (ADAM metallopeptidase with thrombospondin type 1 motif, 18): (Adult, RT-PCR) PMID:25879701
- adamts2a: (Adult, RT-PCR) PMID:25879701
- adamts3: (Adult, RT-PCR) PMID:25879701
- adamts5: (Adult, RT-PCR) PMID:25879701
- adamts6: (Adult, RT-PCR) PMID:25879701
- adamts7: (Adult, RT-PCR) PMID:25879701
- adamts8a: (Adult, RT-PCR) PMID:25879701
- adamts9: (Adult, RNA in situ) PMID:25879701
- adcyap1r1a (ADCYAP receptor type Ia): (Adult, RT-PCR) PMID:18757498
- adgra1b: (Adult, RT-PCR) PMID:25715737
- adgra2: (Adult, RT-PCR) PMID:25715737
- adgrb2: (Adult, RT-PCR) PMID:25715737
- adgrd1: (Adult, RT-PCR) PMID:25715737
- adgre10: (Adult, RT-PCR) PMID:25715737
- adgre11: (Adult, RT-PCR) PMID:25715737
- adgre13: (Adult, RT-PCR) PMID:25715737
- adgre14: (Adult, RT-PCR) PMID:25715737
- adgre5a: (Adult, RT-PCR) PMID:25715737
- adgre5b.1: (Adult, RT-PCR) PMID:25715737
- adgre5b.2: (Adult, RT-PCR) PMID:25715737
- adgre5b.3: (Adult, RT-PCR) PMID:25715737
- adgrf3a: (Adult, RT-PCR) PMID:25715737
- adgrf3b (adhesion G protein-coupled receptor F3b): (Adult, RT-PCR) PMID:25715737
- adgrf7: (Adult, RT-PCR) PMID:25715737
- adgrf8: (Adult, RT-PCR) PMID:25715737
- adgrg1: (Adult, RT-PCR) PMID:25715737
- adgrg11: (Adult, RT-PCR) PMID:25715737
- adgrg12: (Adult, RT-PCR) PMID:25715737
- adgrg2a: (Adult, RT-PCR) PMID:25715737
- adgrg2b: (Adult, RT-PCR) PMID:25715737
- adgrg3: (Adult, RT-PCR) PMID:25715737
- adgrg6: (Adult, RT-PCR) PMID:25715737
- adgrg7.1 (adhesion G protein-coupled receptor G7, tandem duplicate 1): (Adult, RT-PCR) PMID:25715737
- adgrl4: (Adult, RT-PCR) PMID:25715737
- adipoqa: (Adult, RT-PCR) PMID:18489000
- adipor1a: (Adult, RT-PCR) PMID:18489000
- adipor1b: (Adult, RT-PCR) PMID:18489000
- adipor2: (Adult, RT-PCR) PMID:18489000
- adra2a (adrenoceptor alpha 2A): (Adult, RT-PCR) PMID:16000146
- adra2b: (Adult, RNA in situ) PMID:16000146; (Adult, RT-PCR) PMID:16000146
- adra2db: (Adult, RT-PCR) PMID:16000146
- adrb1: (Adult, RT-PCR) PMID:21490253
- adrb2a: (Adult, RT-PCR) PMID:21490253; (Adult, RT-PCR) PMID:19540320
- adrb2b: (Adult, RT-PCR) PMID:21490253
- aep1: (Adult, RT-PCR) PMID:29317232
- ago1: (Adult, RT-PCR) PMID:21556854
- ago2: (Adult, RT-PCR) PMID:21556854
- ago3a (argonaute RISC catalytic component 3a): (Adult, RT-PCR) PMID:21556854
- ago3b: (Adult, RT-PCR) PMID:21556854
- ago4 (argonaute RISC component 4): (Adult, RT-PCR) PMID:21556854
- agt: (Adult, RT-PCR) PMID:34880395
- agtr1a: (Adult, RT-PCR) PMID:34880395
- agtr1b: (Adult, RT-PCR) PMID:34880395
- agtr2: (Adult, RT-PCR) PMID:34880395
- ahi1 (Abelson helper integration site 1): (Adult, RT-PCR) PMID:16817020
- ahr1a: (Adult, RT-PCR) PMID:12130674
- ahr2 (aryl hydrocarbon receptor 2): (Adult, RT-PCR) PMID:12130674
- akr1a1a: (Adult, RT-PCR) PMID:34278746
- akr1a1b: (Adult, RT-PCR) PMID:33251496
- akt2 (AKT serine/threonine kinase 2): (Adult, RT-PCR) PMID:28132765
- alas2: (Adult, RT-PCR) PMID:38040044
- aldh1a3: (Adult, RT-PCR) PMID:25966166
- aldh7a1: (Adult, RNA-seq) PMID:34083748
- amer1: (Adult, RT-PCR) PMID:31290212
- amer2: (Adult, RT-PCR) PMID:31290212
- amer3: (Adult, RT-PCR) PMID:31290212
- angptl1a: (Adult, RT-PCR) PMID:15939380
- angptl6: (Adult, RT-PCR) PMID:15939380
- ankef1a (ankyrin repeat and EF-hand domain containing 1a): (Adult, RT-PCR) PMID:31520739
- ankef1b: (Adult, RT-PCR) PMID:31520739
- anpepb.1 (alanyl aminopeptidase, membrane b, tandem duplicate 1): (Larval:Days 7-13, RNA in situ)
- ap1m2: (Adult, RT-PCR) PMID:20652956
- aplp2: (Adult, RT-PCR) PMID:22275008
- apol1: (Adult, RT-PCR) PMID:27138898; (Adult, immunohistochemistry) PMID:27138898
- appa (amyloid beta precursor protein a): (Adult, RT-PCR) PMID:22275008
- aqp10a (aquaporin 10a): (Adult, RT-PCR) PMID:19939263; (Adult, RT-PCR) PMID:20149227
- aqp10b: (Adult, RT-PCR) PMID:20149227
- aqp12: (Adult, RT-PCR) PMID:20149227
- aqp1a.1: (Adult, RT-PCR) PMID:20149227
- aqp3a: (Adult, RT-PCR) PMID:20149227; (Adult, RT-PCR) PMID:19939263
- aqp7: (Adult, RT-PCR) PMID:20149227
- aqp8a.1: (Adult, RT-PCR) PMID:20149227
- aqp8a.2: (Adult, RT-PCR) PMID:20149227
- aqp9a (aquaporin 9a): (Adult, RT-PCR) PMID:19939263
- arl13b: (Adult, RT-PCR) PMID:34155518
- arl15b: (Adult, RT-PCR) PMID:29093028
- arl3b: (Adult, RT-PCR) PMID:34155518
- arl4aa: (Adult, RT-PCR) PMID:32220330
- asah1b: (Adult, RNA-seq) PMID:34083748
- asgr1a: (Adult, RT-PCR) PMID:31689552
- asip1: (Adult, RT-PCR) PMID:25469713
- atad5b: (Adult, RT-PCR) PMID:30508673
- atf4b: (Adult, RT-PCR) PMID:26227973
- atf5a: (Adult, RT-PCR) PMID:35226401
- atf5b: (Adult, RT-PCR) PMID:35226401
- atp1a1a.5: (Adult, RT-PCR) PMID:38727814
- atp2b1a (ATPase plasma membrane Ca2+ transporting 1a): (Adult, RT-PCR) PMID:17915033
- atp2b1b (ATPase plasma membrane Ca2+ transporting 1b): (Adult, RT-PCR) PMID:17915033
- atp2b2: (Adult, RT-PCR) PMID:17915033
- atp2b3a: (Adult, RT-PCR) PMID:17915033
- atp2b4 (ATPase plasma membrane Ca2+ transporting 4): (Adult, RT-PCR) PMID:17915033
- atp5f1a: (Adult, RT-PCR) PMID:31518507
- avd: (Adult, RT-PCR) PMID:24204770
- badb: (Adult, RT-PCR) PMID:12727206
- baxa: (Adult, RT-PCR) PMID:16888646
- baxb: (Adult, RT-PCR) PMID:16888646
- bbc3: (Adult, RT-PCR) PMID:16888646
- bbs1: (Adult, RT-PCR) PMID:24069149
- bcas2: (Larval:Day 5, RNA in situ) PMID:30482793
- bcl2a: (Adult, RT-PCR) PMID:16888646
- bcl2l1: (Adult, RT-PCR) PMID:16888646
- bdnf: (Adult, RT-PCR) PMID:35737348
- bida: (Adult, RT-PCR) PMID:16888646
- bik: (Adult, RT-PCR) PMID:16888646
- blvrb: (Larval:Day 5, RNA in situ) PMID:27760386
- bmp8a: (Adult, RT-PCR) PMID:33750893
- bmpr1bb: (Adult, RT-PCR) PMID:21775673
- bnc1: (Adult, RT-PCR) PMID:19956727
- bnc2: (Adult, RT-PCR) PMID:19956727
- boka: (Adult, RT-PCR) PMID:16888646
- btr22: (Adult, RT-PCR) PMID:25542153
- bzw1b: (Adult, RT-PCR) PMID:26227973
- c1qa: (Adult, RT-PCR) PMID:20615881
- c1qb: (Adult, RT-PCR) PMID:20615881
- c1qc: (Adult, RT-PCR) PMID:20615881
- c1ql4l: (Adult, RT-PCR) PMID:18514183
- c3a.1: (Adult, RT-PCR) PMID:24926798
- c3a.2: (Adult, RT-PCR) PMID:24926798
- c3a.3: (Adult, RT-PCR) PMID:24926798
- c3a.4: (Adult, RT-PCR) PMID:24926798
- c3a.5: (Adult, RT-PCR) PMID:24926798
- c3a.6: (Adult, RT-PCR) PMID:24926798
- c3b.1: (Adult, RT-PCR) PMID:24926798
- c3b.2: (Adult, RT-PCR) PMID:24926798
- ca10a: (Adult, RT-PCR) PMID:26218428
- ca10b: (Adult, RT-PCR) PMID:26218428
- ca2: (Adult, RT-PCR) PMID:18322140
- ca6: (Adult, RT-PCR) PMID:29230365
- ca8: (Adult, RT-PCR) PMID:23087022
- ca9: (Adult, RT-PCR) PMID:18945954
- cacnb2a: (Adult, RT-PCR) PMID:18419826
- cacnb2b: (Adult, RT-PCR) PMID:18419826
- cahz: (Adult, RT-PCR) PMID:18322140
- calcr: (Adult, RT-PCR) PMID:21542008
- calcrl2: (Adult, RT-PCR) PMID:21542008
- calcrla: (Adult, RT-PCR) PMID:21542008
- calcrlb: (Adult, RT-PCR) PMID:21542008
- canx: (Adult, RT-PCR) PMID:23873374
- card11: (Adult, RT-PCR) PMID:19699229
- card9: (Adult, RT-PCR) PMID:19699229
- caspb: (Adult, RT-PCR) PMID:30076291
- casr: (Juvenile:Days 30-44, immunohistochemistry) PMID:23911792; (Juvenile:Days 30-44, RNA in situ) PMID:23911792; 3 more
- cavin4a: (Adult, RT-PCR) PMID:27294373
- cavin4b: (Adult, RT-PCR) PMID:27294373
- cbfb: (Adult, RT-PCR) PMID:25575784
- cby1: (Adult, RT-PCR) PMID:33131181
- cc2d2a (coiled-coil and C2 domain containing 2A): (Adult, RT-PCR) PMID:33574160
- ccdc57: (Adult, RT-PCR) PMID:36669737
- ccndbp1: (Juvenile:Days 30-44, western) PMID:26107180
- ccnh: (Adult, RT-PCR) PMID:17287831
- ccr11.2: (Adult, RT-PCR) PMID:19022503
- ccr11.3: (Adult, RT-PCR) PMID:19022503
- ccr12b.1: (Adult, RT-PCR) PMID:19022503
- ccr12b.2: (Adult, RT-PCR) PMID:19022503
- ccr14: (Adult, RT-PCR) PMID:19022503
- ccr6a (C-C motif chemokine receptor 6a): (Adult, RT-PCR) PMID:19022503
- ccr7: (Adult, RT-PCR) PMID:19022503
- cd2: (Adult, RT-PCR) PMID:29904386
- cd209: (Adult, western) PMID:19890038; (Adult, RT-PCR) PMID:19890038
- cd247l: (Adult, RT-PCR) PMID:17719728
- cd248a: (Adult, RT-PCR) PMID:40097701
- cd248b: (Adult, RT-PCR) PMID:40097701
- cd28: (Adult, RT-PCR) PMID:36291730
- cd36: (Adult, western) PMID:26915754
- cd4-1: (Adult, RT-PCR) PMID:36291730; (Adult, RT-PCR) PMID:35216498; 2 more
- cd4-2.1: (Adult, RT-PCR) PMID:26083432
- cd4-2.2: (Adult, RT-PCR) PMID:26083432
- cd40: (Adult, western) PMID:19494299
- cd40lg: (Adult, western) PMID:19494299
- cd79a: (Adult, RT-PCR) PMID:41439955; (Adult, RT-PCR) PMID:36291730; 1 more
- cd83: (Adult, RT-PCR) PMID:24532580
- cd86: (Adult, RT-PCR) PMID:24532580
- cd8a: (Adult, RT-PCR) PMID:37664942; (Adult, RT-PCR) PMID:36291730
- cdh16: (Larval:Day 5, RNA in situ) PMID:40315416
- cdh17: (Adult, RNA in situ) PMID:25677367; (Larval:Days 7-13, RNA in situ) PMID:12049763; 3 more
- cdk6: (Adult, RT-PCR) PMID:30763280
- cdk7 (cyclin dependent kinase 7): (Adult, RT-PCR) PMID:17287831
- ceacam1: (Adult, RT-PCR) PMID:34252160
- cel.1: (Adult, RT-PCR) PMID:33662568
- cel.2: (Adult, RT-PCR) PMID:33662568
- celsr1a (cadherin EGF LAG seven-pass G-type receptor 1a): (Adult, RT-PCR) PMID:25715737
- celsr1b: (Adult, RT-PCR) PMID:25715737
- cenpw: (Adult, RT-PCR) PMID:21838932
- cep290: (Adult, RT-PCR) PMID:33574160
- cep55l: (Adult, RT-PCR) PMID:25667221
- cerkl: (Adult, RT-PCR) PMID:23671706
- cfap418: (Adult, RT-PCR) PMID:27008867
- cfl1: (Adult, RT-PCR) PMID:34601007
- cftr: (Adult, RT-PCR) PMID:20732993
- cga: (Adult, RT-PCR) PMID:15728795
- cgasa: (Adult, RT-PCR) PMID:32285982
- cgasb: (Adult, RT-PCR) PMID:32285982
- ch25h: (Adult, RT-PCR) PMID:28789986
- ch25hl1.1: (Adult, RT-PCR) PMID:28789986
- ch25hl1.2: (Adult, RT-PCR) PMID:28789986
- ch25hl2: (Adult, RT-PCR) PMID:28789986
- ch25hl3: (Adult, RT-PCR) PMID:28789986
- chd2: (Adult, RNA-seq) PMID:34083748
- chmp7: (Larval:Day 6, RNA in situ) PMID:33159045
- chrm2a: (Adult, RT-PCR) PMID:19515979
- ciao3: (Adult, RT-PCR) PMID:31677554
- cirbpb: (Adult, RT-PCR) PMID:26227973
- clasp2: (Adult, RT-PCR) PMID:38066968
- clcn2a: (Adult, RT-PCR) PMID:25236920
- clcn2b: (Adult, RT-PCR) PMID:25236920
- clcn2c: (Adult, RT-PCR) PMID:26327813; (Adult, RT-PCR) PMID:25236920
- clcn3: (Adult, RT-PCR) PMID:26327813
- clcn4: (Adult, RT-PCR) PMID:26327813
- clcn5a: (Adult, RT-PCR) PMID:26327813
- clcn5b: (Adult, RT-PCR) PMID:26327813
- clcn6: (Adult, RT-PCR) PMID:26327813
- clcn7: (Adult, RT-PCR) PMID:26327813
- clcnk (chloride voltage-gated channel K): (Adult, RT-PCR) PMID:26327813; (Adult, RT-PCR) PMID:31177533
- cldn10b: (Adult, RT-PCR) PMID:23726886
- cldn11a: (Adult, RT-PCR) PMID:23726886
- cldn11b: (Adult, RT-PCR) PMID:20553723
- cldn12: (Adult, RT-PCR) PMID:23726886; (Adult, RT-PCR) PMID:20553723
- cldn15a: (Adult, RT-PCR) PMID:20553723
- cldn15la: (Adult, RT-PCR) PMID:20553723
- cldn18: (Adult, RT-PCR) PMID:23726886
- cldn2: (Adult, RT-PCR) PMID:20553723
- cldn20: (Adult, RT-PCR) PMID:23726886
- cldn23.2 (claudin 23.2): (Adult, RT-PCR) PMID:23726886
- cldn26: (Adult, RT-PCR) PMID:23726886
- cldn30: (Adult, RT-PCR) PMID:23726886
- cldn3c: (Adult, RT-PCR) PMID:20553723; (Adult, RT-PCR) PMID:23726886
- cldn3d: (Adult, RT-PCR) PMID:23726886
- cldn5a: (Adult, RT-PCR) PMID:23726886
- cldn5b: (Adult, RT-PCR) PMID:23726886
- cldn7a: (Adult, RT-PCR) PMID:23726886
- cldn7b: (Adult, RT-PCR) PMID:23726886
- cldn8.1: (Adult, RT-PCR) PMID:23726886
- cldnb: (Adult, RT-PCR) PMID:23726886; (Adult, RT-PCR) PMID:20553723
- cldnd: (Adult, RT-PCR) PMID:20553723
- cldne (claudin e): (Adult, RT-PCR) PMID:20553723
- cldng: (Adult, RT-PCR) PMID:23726886; (Adult, RT-PCR) PMID:20553723
- cldni: (Adult, RT-PCR) PMID:20553723
- clic5b: (Adult, RT-PCR) PMID:37848494
- clu: (Adult, RT-PCR) PMID:21385939
- cmpk2: (Adult, RT-PCR) PMID:31125665
- cndp1 (carnosine dipeptidase 1): (Adult, protein function) PMID:31073745
- cnnm2a: (Adult, RT-PCR) PMID:23636770
- cnnm2b: (Adult, RT-PCR) PMID:23636770
- comta: (Adult, RT-PCR) PMID:28844929; (Adult, RNA in situ) PMID:28844929
- comtb: (Adult, RT-PCR) PMID:28844929
- cpox: (Adult, RT-PCR) PMID:38040044
- crabp1a (cellular retinoic acid binding protein 1a): (Adult, RT-PCR) PMID:23458901
- crabp2a: (Adult, RT-PCR) PMID:23458901
- crp1: (Adult, RT-PCR) PMID:28915434
- crp2: (Adult, RT-PCR) PMID:28915434
- crp3: (Adult, RT-PCR) PMID:28915434
- crp4: (Adult, RT-PCR) PMID:28915434
- crp5: (Adult, RT-PCR) PMID:28915434
- crp6: (Adult, RT-PCR) PMID:28915434
- crp7: (Adult, RT-PCR) PMID:28915434
- cry1a: (Adult, RT-PCR) PMID:27614751
- cry2: (Adult, RT-PCR) PMID:27614751
- cry3a: (Adult, RT-PCR) PMID:27614751
- cry4: (Adult, RT-PCR) PMID:27614751
- cry5: (Adult, RT-PCR) PMID:27614751
- csf1ra: (Adult, RT-PCR) PMID:34979548
- csf3b: (Adult, RT-PCR) PMID:24128862
- csf3r: (Adult, RT-PCR) PMID:24128862
- ctsd: (Adult, RT-PCR) PMID:14645735
- ctsl.1 (cathepsin L.1): (Adult, RT-PCR) PMID:17027199
- ctsla: (Adult, RT-PCR) PMID:17027199
- cxcl18b: (Adult, RT-PCR) PMID:38040044
- cxcl8a (C-X-C motif chemokine ligand 8a): (Adult, RT-PCR) PMID:19941893
- cxcr1: (Adult, RT-PCR) PMID:19941893
- cxcr2: (Adult, RT-PCR) PMID:19941893
- cygb1: (Adult, RT-PCR) PMID:26721561
- cyld: (Adult, RT-PCR) PMID:33982884
- cyp11c1: (Adult, RT-PCR) PMID:32222764
- cyp1a: (Adult, RT-PCR) PMID:17445853; (Adult, RT-PCR) PMID:19103147
- cyp1b1: (Adult, RT-PCR) PMID:17445853
- cyp1c1: (Adult, RT-PCR) PMID:17445853
- cyp1c2: (Adult, RT-PCR) PMID:17445853
- cyp1d1: (Adult, RT-PCR) PMID:19103147
- cyp26a1: (Adult, RT-PCR) PMID:25966166
- cyp26b1: (Adult, RT-PCR) PMID:25966166
- cyp26c1: (Adult, RT-PCR) PMID:25966166
- cyp27b1: (Adult, RT-PCR) PMID:25290078
- cyp2ad2: (Adult, RT-PCR) PMID:26227973
- cyp2p6: (Adult, RT-PCR) PMID:17157820
- cyp3c1: (Adult, RT-PCR) PMID:25073111
- cyp3c2: (Adult, RT-PCR) PMID:25073111
- cyp3c3: (Adult, RT-PCR) PMID:25073111
- cyp3c4: (Adult, RT-PCR) PMID:25073111
- cyp51a1: (Adult, RT-PCR) PMID:24361620
- daxx: (Adult, RT-PCR) PMID:25862973
- dcc: (Adult, RT-PCR) PMID:12351191
- ddit4: (Adult, RT-PCR) PMID:23300740
- ddx41 (DEAD-box helicase 41): (Adult, RT-PCR) PMID:29942316
- defbl1: (Adult, RT-PCR) PMID:16540171
- defbl3: (Adult, RT-PCR) PMID:16540171
- dhfr: (Juvenile:Days 30-44, RT-PCR) PMID:38324257
- dhrs12la: (Adult, RT-PCR) PMID:31702067
- dicer1: (Adult, RT-PCR) PMID:26124959
- dnaaf4: (Adult, RT-PCR) PMID:23650548
- dnase2b: (Adult, RT-PCR) PMID:25127661
- dnmt3aa: (Adult, RT-PCR) PMID:22450363
- dnmt3ab: (Adult, RT-PCR) PMID:22450363
- dnmt3ba: (Adult, RT-PCR) PMID:22450363
- dnmt3bb.1 (DNA methyltransferase 3 beta, tandem duplicate b.1): (Adult, RT-PCR) PMID:22450363
- dnmt3bb.3 (DNA methyltransferase beta, tandem duplicate b.3): (Adult, RT-PCR) PMID:22450363
- dntt: (Adult, RT-PCR) PMID:17701034
- dpt: (Larval:Days 21-29, RNA in situ) PMID:23266816; (Adult, RNA in situ) PMID:23266816; 1 more
- drc9: (Adult, RT-PCR) PMID:24787902
- duox: (Adult, RNA in situ) PMID:31248596; (Adult, RT-PCR) PMID:31248596
- dusp6: (Adult, RT-PCR) PMID:31220433
- e2f5 (E2F transcription factor 5): (Adult, RT-PCR) PMID:19578977
- eef1a1l1: (Adult, RT-PCR) PMID:19959469
- egf: (Adult, RT-PCR) PMID:23636770; (Adult, RT-PCR) PMID:15115721
- egfra: (Adult, RT-PCR) PMID:35111746; (Adult, RT-PCR) PMID:15115721; 1 more
- ehd1a: (Adult, RT-PCR) PMID:35149593
- ehd1b (EH domain containing 1b): (Adult, RT-PCR) PMID:35149593
- ehd3: (Adult, RT-PCR) PMID:35149593
- eif3ha (eukaryotic translation initiation factor 3, subunit H, a): (Adult, RT-PCR) PMID:20503360
- eif3hb: (Adult, RT-PCR) PMID:20503360
- elovl2 (ELOVL fatty acid elongase 2): (Adult, RT-PCR) PMID:19615462
- elovl5: (Adult, RT-PCR) PMID:19615462
- eng: (Adult, RT-PCR) PMID:31064821
- enpp2: (Adult, RT-PCR) PMID:30629186
- enpp2l: (Adult, RT-PCR) PMID:30629186
- eomesa: (Adult, RT-PCR) PMID:17194477
- epas1a: (Adult, RT-PCR) PMID:24613281
- epas1b: (Adult, RT-PCR) PMID:24613281
- epoa: (Adult, RT-PCR) PMID:17706649; (Adult, RT-PCR) PMID:31451030; 1 more
- epor: (Adult, RT-PCR) PMID:17579187
- eps15l1b: (Larval:Day 6, RNA in situ) PMID:26161877
- etfa: (Larval:Days 7-13, immunohistochemistry) PMID:23785301
- etv6: (Larval:Day 6, RNA in situ) PMID:25281506
- etv7: (Adult, RT-PCR) PMID:24357328
- fabp10a: (Adult, RT-PCR) PMID:24299108
- fabp10b: (Adult, RT-PCR) PMID:24299108; (Adult, RT-PCR) PMID:19843178
- fabp1b.2: (Adult, RT-PCR) PMID:26658423
- fabp2: (Adult, RT-PCR) PMID:26658423
- fabp4a: (Adult, RT-PCR) PMID:22520026
- fabp6: (Adult, RT-PCR) PMID:18492067; (Adult, RNA in situ) PMID:18492067
- fabp7a: (Adult, RT-PCR) PMID:24299108
- fabp7b: (Adult, RT-PCR) PMID:24299108
- fads2: (Adult, RT-PCR) PMID:19615462
- fam76b (family with sequence similarity 76 member B): (Adult, RT-PCR) PMID:37838209
- fat1a: (Adult, RT-PCR) PMID:15749076; (Larval:Day 6, RNA in situ) PMID:15749076
- fbxo3: (Adult, RT-PCR) PMID:32859728
- fcer1g: (Adult, RT-PCR) PMID:17719728
- fcer1gl: (Adult, RT-PCR) PMID:17719728
- fdx1: (Adult, RT-PCR) PMID:26650568
- fech: (Adult, RT-PCR) PMID:38040044
- fgf11a: (Adult, RT-PCR) PMID:31220433
- fgf16: (Adult, RT-PCR) PMID:31220433
- fgf18a: (Adult, RT-PCR) PMID:31220433
- fgf1a: (Adult, RT-PCR) PMID:31220433
- fgf2: (Adult, RT-PCR) PMID:31220433
- fgf20a: (Adult, RT-PCR) PMID:31220433
- fgf20b: (Adult, RT-PCR) PMID:31220433
- fgf21: (Adult, RT-PCR) PMID:31220433
- fgf23: (Adult, RT-PCR) PMID:31220433; (Adult, RNA-seq) PMID:31509740
- fgf24: (Adult, RT-PCR) PMID:31220433
- fgf5: (Adult, RT-PCR) PMID:31220433
- fgf8a: (Adult, RT-PCR) PMID:31220433
- fgfr2 (fibroblast growth factor receptor 2): (Adult, RT-PCR) PMID:31220433
- fgfr4: (Adult, RT-PCR) PMID:31220433
- fgfrl1a: (Adult, RT-PCR) PMID:31220433
- flt3: (Adult, RT-PCR) PMID:24591202
- folr: (Juvenile:Days 30-44, RT-PCR) PMID:38324257; (Adult, RT-PCR) PMID:38324257
- foxo3b: (Adult, RT-PCR) PMID:27777301
- foxp3a: (Adult, RT-PCR) PMID:19961539; (Adult, RT-PCR) PMID:33309050
- fpgs: (Juvenile:Days 30-44, RT-PCR) PMID:38324257
- fshb (follicle stimulating hormone subunit beta): (Adult, RT-PCR) PMID:15728795
- fshr: (Adult, RT-PCR) PMID:15728794
- ftr01: (Adult, RT-PCR) PMID:30989427
- ftr12: (Adult, RT-PCR) PMID:28461211
- ftr36: (Adult, RT-PCR) PMID:30366094
- ftr42: (Adult, RT-PCR) PMID:30989427
- ftr51: (Adult, RT-PCR) PMID:28461211
- ftr58 (finTRIM family, member 58): (Adult, RT-PCR) PMID:30989427
- ftr67: (Adult, RT-PCR) PMID:28461211
- ftr82 (finTRIM family, member 82): (Juvenile:Days 45-89, RT-PCR) PMID:28603526; (Adult, RT-PCR) PMID:28461211
- ftr83: (Adult, RT-PCR) PMID:28461211; (Juvenile:Days 45-89, RT-PCR) PMID:28603526
- ftr84: (Adult, RT-PCR) PMID:28461211
- fundc1: (Adult, RT-PCR) PMID:31827208
- furina: (Adult, RT-PCR) PMID:24178295
- furinb: (Adult, RT-PCR) PMID:24178295
- fxyd12: (Adult, RT-PCR) PMID:21423371
- gal: (Adult, RT-PCR) PMID:22522977
- galnt3: (Adult, RT-PCR) PMID:40306380
- galr1b: (Adult, RT-PCR) PMID:23268327
- galr2a: (Adult, RT-PCR) PMID:35293264
- galr2b: (Adult, RT-PCR) PMID:35293264
- gapdh: (Adult, RT-PCR) PMID:31220433
- gas5: (Adult, RT-PCR) PMID:38542412
- gata1a: (Adult, RT-PCR) PMID:38040044; (Adult, RT-PCR) PMID:33037038
- gata2a (GATA binding protein 2a): (Adult, RT-PCR) PMID:38040044
- gata3: (Adult, RT-PCR) PMID:27418527
- gc: (Adult, RT-PCR) PMID:20471496
- gdf15 (growth differentiation factor 15): (Adult, RT-PCR) PMID:32289326
- gdf7: (Adult, RT-PCR) PMID:10022976
- gfer: (Adult, RT-PCR) PMID:22292055
- ggh: (Juvenile:Days 30-44, RT-PCR) PMID:38324257
- ghra: (Adult, RT-PCR) PMID:20230916
- ghrb (growth hormone receptor b): (Adult, RT-PCR) PMID:20230916
- ghrhra: (Adult, RT-PCR) PMID:18757498
- ghrhrl: (Adult, RT-PCR) PMID:18757498
- ghrl: (Adult, RT-PCR) PMID:20138234
- ghsra: (Adult, RT-PCR) PMID:24928276
- ghsrb: (Adult, RT-PCR) PMID:24928276
- gig2a: (Adult, RT-PCR) PMID:23593256
- gig2d: (Adult, RT-PCR) PMID:23593256
- gig2e: (Adult, RT-PCR) PMID:23593256
- gig2h: (Adult, RT-PCR) PMID:23593256
- gig2i: (Adult, RT-PCR) PMID:23593256
- gig2j: (Adult, RT-PCR) PMID:23593256
- gig2k: (Adult, RT-PCR) PMID:23593256
- gig2l: (Adult, RT-PCR) PMID:23593256
- gig2n: (Adult, RT-PCR) PMID:23593256
- gig2o: (Adult, RT-PCR) PMID:23593256
- gig2p: (Adult, RT-PCR) PMID:23593256
- gig2q: (Adult, RT-PCR) PMID:23593256
- gja10a: (Adult, RT-PCR) PMID:18649188
- gja1b: (Adult, RT-PCR) PMID:18649188
- gja2: (Adult, RT-PCR) PMID:18649188
- gja3: (Adult, RT-PCR) PMID:18649188
- gja8b: (Adult, RT-PCR) PMID:18649188
- gja9b: (Adult, RT-PCR) PMID:18649188
- gjb10: (Adult, RT-PCR) PMID:18649188
- gjb1a: (Juvenile:Days 45-89, RT-PCR) PMID:24811980; (Adult, RT-PCR) PMID:18649188
- gjb8 (gap junction protein beta 8): (Juvenile:Days 45-89, RT-PCR) PMID:24811980; (Adult, RT-PCR) PMID:18649188
- gjb9a: (Adult, RT-PCR) PMID:18649188
- gjd2b: (Adult, RT-PCR) PMID:18649188
- glis2a: (Adult, RT-PCR) PMID:24069149
- glis2b: (Adult, RT-PCR) PMID:24069149
- glis3: (Adult, RT-PCR) PMID:30555422
- glula: (Adult, RT-PCR) PMID:22750401
- glulb: (Adult, RT-PCR) PMID:22750401
- glulc: (Adult, RT-PCR) PMID:22750401
- gnaq: (Adult, RT-PCR) PMID:36437928
- gnav1: (Adult, RT-PCR) PMID:19164534
- gpia (glucose-6-phosphate isomerase a): (Adult, RT-PCR) PMID:19166981
- gpr132a: (Adult, RT-PCR) PMID:26614909
- gpr132b: (Adult, RT-PCR) PMID:26614909
- gpr161a: (Adult, RT-PCR) PMID:31884103
- gpr161b (G protein-coupled receptor 161b): (Adult, RT-PCR) PMID:31884103
- grik2 (glutamate ionotropic receptor kainate type subunit 2): (Adult, RT-PCR) PMID:36011351
- grk4: (Adult, RT-PCR) PMID:36810260
- grna (granulin a): (Larval:Day 5, RNA in situ) PMID:16277664; (Adult, RT-PCR) PMID:16277664
- grna.1: (Adult, RT-PCR) PMID:16277664
- grna.2: (Adult, RT-PCR) PMID:16277664
- grnb: (Adult, RT-PCR) PMID:16277664
- gsta.1 (glutathione S-transferase, alpha tandem duplicate 1): (Adult, RT-PCR) PMID:25461745; (Adult, mass spec) PMID:29361160
- gsta.2: (Adult, mass spec) PMID:29361160
- gsta3: (Adult, mass spec) PMID:29361160; (Adult, RT-PCR) PMID:25461745
- gstm.1: (Adult, RT-PCR) PMID:25461745
- gstm.2: (Adult, mass spec) PMID:29361160; (Adult, RT-PCR) PMID:25461745
- gstm.3: (Adult, mass spec) PMID:29361160
- gsto1: (Adult, mass spec) PMID:29361160
- gsto2: (Adult, RT-PCR) PMID:25461745; (Adult, mass spec) PMID:29361160
- gstp1.1: (Adult, mass spec) PMID:29361160
- gstp1.2: (Adult, mass spec) PMID:29361160; (Adult, RT-PCR) PMID:25461745
- gstr: (Adult, RT-PCR) PMID:25461745; (Adult, mass spec) PMID:29361160
- gstt1a: (Adult, mass spec) PMID:29361160; (Adult, RT-PCR) PMID:25461745
- gstt1b (glutathione S-transferase theta 1b): (Adult, RT-PCR) PMID:25461745
- gstt2: (Adult, RT-PCR) PMID:25461745
- gstz1: (Adult, RT-PCR) PMID:25461745; (Adult, mass spec) PMID:29361160
- gtpbp3: (Adult, RT-PCR) PMID:27184967
- hbaa1: (Adult, RT-PCR) PMID:38040044
- hbaa2: (Adult, RT-PCR) PMID:38040044
- hbae1.1: (Larval:Day 5, RNA in situ) PMID:26150473; (Larval:Day 5, RNA in situ) PMID:23132242; 2 more
- hbba1 (hemoglobin, beta adult 1): (Adult, RT-PCR) PMID:36291730; (Adult, RT-PCR) PMID:38040044
- hbba2: (Adult, RT-PCR) PMID:38040044
- hcst: (Adult, RT-PCR) PMID:17719728
- hemgn: (Larval:Day 6, RNA in situ) PMID:30097520; (Adult, RNA in situ) PMID:30097520
- hepacama: (Adult, RT-PCR) PMID:24824219
- herc56.3: (Adult, RT-PCR) PMID:27357367
- hif1aa (hypoxia inducible factor 1 subunit alpha a): (Adult, RT-PCR) PMID:24613281
- hif1ab: (Adult, RT-PCR) PMID:24613281
- hif1al: (Adult, RT-PCR) PMID:23034716; (Adult, RT-PCR) PMID:26765566; 2 more
- hif1al2: (Adult, RT-PCR) PMID:24613281
- hist2h2l (histone 2, H2, like): (Adult, RT-PCR) PMID:26227973
- hsd17b12a: (Adult, RT-PCR) PMID:22061621
- hsd17b12b: (Adult, RT-PCR) PMID:22061621
- hsd17b3: (Adult, RT-PCR) PMID:16216911
- hsd20b2: (Adult, RT-PCR) PMID:22061621
- hvcn1: (Adult, RT-PCR) PMID:28774948
- id1: (Adult, RT-PCR) PMID:26227973
- idh2 (isocitrate dehydrogenase (NADP(+)) 2): (Adult, RT-PCR) PMID:24588364
- ifi30a: (Adult, RT-PCR) PMID:22982335
- ifit10: (Adult, RT-PCR) PMID:24950240
- ifit11: (Adult, RT-PCR) PMID:24950240
- ifit12: (Adult, RT-PCR) PMID:24950240
- ifit13p: (Adult, RT-PCR) PMID:24950240
- ifit14: (Adult, RT-PCR) PMID:24950240
- ifit16: (Adult, RT-PCR) PMID:24950240
- ifit7: (Adult, RT-PCR) PMID:24950240
- ifit8: (Adult, RT-PCR) PMID:24950240
- ifit9: (Adult, RT-PCR) PMID:24950240
- ifitm1 (interferon induced transmembrane protein 1): (Adult, RT-PCR) PMID:25613417
- ifng1: (Adult, RT-PCR) PMID:16777275; (Adult, RT-PCR) PMID:27418527
- ifngr1 (interferon gamma receptor 1): (Adult, RT-PCR) PMID:19577303; (Adult, RT-PCR) PMID:24990885
- ifngr1l: (Adult, RT-PCR) PMID:19577303
- ifnphi1: (Adult, RT-PCR) PMID:16777275; (Adult, RT-PCR) PMID:31293590
- igf2b: (Adult, RT-PCR) PMID:19759899
- igf3: (Adult, RT-PCR) PMID:25798815
- igfals: (Adult, RT-PCR) PMID:32828812
- igfbp2b: (Adult, RT-PCR) PMID:19081843
- igfbp6a: (Adult, RT-PCR) PMID:19279291
- igfbp6b: (Adult, RT-PCR) PMID:19279291
- igfbp7: (Adult, RT-PCR) PMID:19542015
- ighd: (Adult, RT-PCR) PMID:36291730
- ighm: (Adult, RT-PCR) PMID:35216498; (Adult, RT-PCR) PMID:21035505; 3 more
- ight: (Juvenile:Days 45-89, RT-PCR) PMID:15685175; (Adult, RT-PCR) PMID:15685175
- ikzf1 (IKAROS family zinc finger 1 (Ikaros)): (Larval:Day 5, RNA in situ) PMID:17157041
- ikzf4: (Adult, RT-PCR) PMID:36291730
- il10: (Adult, RT-PCR) PMID:16202237; (Adult, RT-PCR) PMID:27418527
- il10ra: (Adult, RT-PCR) PMID:21906622
- il12bb: (Adult, RT-PCR) PMID:21324528
- il13: (Adult, RT-PCR) PMID:27418527
- il15l: (Adult, RT-PCR) PMID:16919968
- il17a/f2: (Adult, RNA in situ) PMID:16677828
- il1b: (Adult, RT-PCR) PMID:25988382
- il21: (Adult, RT-PCR) PMID:27856326
- il22: (Adult, RT-PCR) PMID:16005068
- il23a: (Adult, RT-PCR) PMID:21324528
- il2rga: (Adult, RT-PCR) PMID:26590317
- il2rgb: (Adult, RT-PCR) PMID:26590317
- il4r.1: (Adult, RT-PCR) PMID:22547699
